Gene set: Mouse 353 NP PPP
Species: Mus musculus
Database: Enrichr library Allen Brain Atlas 10x scRNA 2021
Set type: marker genes of a cell type
Resource: https://portal.brain-map.org/

Up-regulated or higher (22):
Acvr2a, Adam19, Arhgap6, Cdh18, Chst2, Ctla4, Ctnnbip1, Ctxn2, Hivep1, Ift57, Lrrc55, Osbpl10, Pou6f2, Prph, Pvt1, Rnf180, Smyd3, Socs2, Tiam2, Tmtc1, Unc13b, Xkr6

Down-regulated or lower (43):
A230006K03Rik Arhgap5 Astn1 Caln1 Camk2a Cdk17 Cntn4 Dlgap2 Dmd Dok6 Enox1 Gabbr2 Grid1 Grik2 Hmgn3 Hycc2 Il1rapl1 Kcnq5 Lrrc7 Lrrtm4 Magi1 Mir9-2hg Mtus2 Nedd4l Nfib
Nrsn1 Nrxn3 Pcdh7 Pde4b Rab3c Rapgef4 Rasal2 Robo1 Setbp1 Smarca2 Sobp Spred1 Syne1 Tmem132b Trim9 Vsnl1 Zfp329 Zfp950
